Organism: Homo sapiens
Source: Enrichr library Rare Diseases AutoRIF Gene Lists
Set type: genes associated with a disease
Resource: https://amp.pharm.mssm.edu/geneshot/

Genes (24):
- BAD (BCL2 associated agonist of cell death)
- TRPV1 (transient receptor potential cation channel subfamily V member 1)
- SOX18 (SRY-box transcription factor 18)
- COIL (coilin)
- GPI (glucose-6-phosphate isomerase)
- DMD (dystrophin)
- PRKN (parkin RBR E3 ubiquitin protein ligase)
- THAP1 (THAP domain containing 1)
- SRI (sorcin)
- PTS (6-pyruvoyltetrahydropterin synthase)
- RAN (RAN, member RAS oncogene family)
- ATP1A3 (ATPase Na+/K+ transporting subunit alpha 3)
- FOXC2 (forkhead box C2)
- NSF (N-ethylmaleimide sensitive factor, vesicle fusing ATPase)
- PKD1 (polycystin 1, transient receptor potential channel interacting)
- SP2 (Sp2 transcription factor)
- BOLL (boule RNA binding protein)
- RECK (reversion inducing cysteine rich protein with kazal motifs)
- OMD (osteomodulin)
- MARK2 (microtubule affinity regulating kinase 2)
- PKD2 (polycystin 2, transient receptor potential cation channel)
- TOR1A (torsin family 1 member A)
- FOXC1 (forkhead box C1)
- NOTCH3 (notch receptor 3)

Set: Meige syndrome
